Organism: Mus musculus
Source: miEAA, miRWalk GO mature

microRNAs (4):
- mmu-miR-223-3p
- mmu-miR-181a-5p
- mmu-miR-425-5p
- mmu-miR-24-3p

microRNA set: GO0051014 actin filament severing
